Organism: Nakaseomyces glabratus CBS 138
Source: Gene Ontology annotations
Aspect: biological process
Evidence codes: IEA electronic annotation

Genes annotated directly (1):
- CAGL0K07942g: acts upstream of or within, IEA

GO term: endoplasmic reticulum inheritance
The partitioning of endoplasmic reticulum between daughter cells at cell division.
Identifier: GO:0048309
Synonyms: ER inheritance
Parent terms: is a endoplasmic reticulum organization; is a organelle inheritance
